mitotic division septum assembly
Saccharomyces cerevisiae S288C, Gene Ontology annotations

The assembly and arrangement of a septum that spans the plasma membrane interface between progeny cells following mitotic cytokinesis. The progeny cells that form a division septum are not able to exchange intracellular material.

Identifier: GO:0140278
Parent terms: is a division septum assembly; is a mitotic cytokinetic process
Child terms with annotated genes: primary cell septum biogenesis (2); secondary cell septum biogenesis (3)
Aspect: biological process
Evidence codes: IBA biological aspect of ancestor

Genes annotated directly (1):
- CYK3 (Cyk3p): involved in, IBA

Further genes annotated to more specific terms (4):
HOF1, INN1, MYO1, AIM44
